# MP_ABNORMAL_BASOPHIL_MORPHOLOGY

Organism: Mus musculus
Source: MSigDB 2026.2.Mm, Mammalian Phenotype Ontology

any structural anomaly of the immature or mature forms of a granular leukocyte that in its mature form has an irregularly shaped, pale-staining nucleus that is partially constricted into two lobes, and with cytoplasm that contains coarse, bluish-black granules of variable size; these cells contain vasoactive amines such as histamine and serotonin, which are released on appropriate stimulation

Members (134):
- Tnfrsf1a (tumor necrosis factor receptor superfamily, member 1a)
- Zfp398 (zinc finger protein 398)
- Fkbp5 (FK506 binding protein 5)
- Lyn (Lyn proto-oncogene, Src family tyrosine kinase)
- Fbxl18 (F-box and leucine-rich repeat protein 18)
- Ramp1 (receptor (calcitonin) activity modifying protein 1)
- Cd1d1 (CD1d1 antigen)
- Fbxl19 (F-box and leucine-rich repeat protein 19)
- Kcnj10 (potassium inwardly-rectifying channel, subfamily J, member 10)
- Hddc2 (HD domain containing 2)
- Chrna5 (cholinergic receptor, nicotinic, alpha polypeptide 5)
- Zswim1 (zinc finger SWIM-type containing 1)
- Nherf1 (NHERF family PDZ scaffold protein 1)
- Fbxw8 (F-box and WD-40 domain protein 8)
- Tnip1 (TNFAIP3 interacting protein 1)
- Bok (BCL2-related ovarian killer)
- Slc7a5 (solute carrier family 7 (cationic amino acid transporter, y+ system), member 5)
- Gp9 (glycoprotein 9 platelet)
- Brix1 (BRX1, biogenesis of ribosomes)
- Agtrap (angiotensin II, type I receptor-associated protein)
- Fbxo36 (F-box protein 36)
- Lama4 (laminin, alpha 4)
- Otud6a (OTU domain containing 6A)
- Itgb2 (integrin beta 2)
- Cimip2b (ciliary microtubule inner protein 2B)
- Fbxo28 (F-box protein 28)
- Spink2 (serine peptidase inhibitor, Kazal type 2)
- Acan (aggrecan)
- Ldb3 (LIM domain binding 3)
- Ppp2r1b (protein phosphatase 2, regulatory subunit A, beta)
- Otud6b (OTU domain containing 6B)
- Boc (BOC cell adhesion associated, oncogene regulated)
- Col17a1 (collagen, type XVII, alpha 1)
- Alox15 (arachidonate 15-lipoxygenase)
- Ifi44 (interferon-induced protein 44)
- Pfkfb2 (6-phosphofructo-2-kinase/fructose-2,6-biphosphatase 2)
- Il21r (interleukin 21 receptor)
- Sirt1 (sirtuin 1)
- Ube2u (ubiquitin-conjugating enzyme E2U (putative))
- Fancl (Fanconi anemia, complementation group L)
- Nsg1 (neuron specific gene family member 1)
- Col4a3 (collagen, type IV, alpha 3)
- Limd1 (LIM domains containing 1)
- Has1 (hyaluronan synthase 1)
- Kcnj9 (potassium inwardly-rectifying channel, subfamily J, member 9)
- Parp12 (poly (ADP-ribose) polymerase family, member 12)
- Pcdhb13 (protocadherin beta 13)
- Tmem8b (transmembrane protein 8B)
- Kdm1a (lysine (K)-specific demethylase 1A)
- Smoc1 (SPARC related modular calcium binding 1)
- Tra2a (transformer 2 alpha)
- Ahcy (S-adenosylhomocysteine hydrolase)
- Usp16 (ubiquitin specific peptidase 16)
- D030056L22Rik (RIKEN cDNA D030056L22 gene)
- Speg (SPEG complex locus)
- Acsm1 (acyl-CoA synthetase medium-chain family member 1)
- Enpp3 (ectonucleotide pyrophosphatase/phosphodiesterase 3)
- Mcpt8 (mast cell protease 8)
- Hirip3 (HIRA interacting protein 3)
- Zfp503 (zinc finger protein 503)
- Hook3 (hook microtubule tethering protein 3)
- Got1 (glutamic-oxaloacetic transaminase 1, soluble)
- Itch (itchy, E3 ubiquitin protein ligase)
- Phldb2 (pleckstrin homology like domain, family B, member 2)
- Hectd1 (HECT domain E3 ubiquitin protein ligase 1)
- Bmal1 (basic helix-loop-helix ARNT like 1)
- Chmp4c (charged multivesicular body protein 4C)
- Ace (angiotensin I converting enzyme)
- Fbxo9 (F-box protein 9)
- Arln (allregulin)
- Art1 (ADP-ribosyltransferase 1)
- Pycr2 (pyrroline-5-carboxylate reductase family, member 2)
- Cilk1 (ciliogenesis associated kinase 1)
- Epg5 (ectopic P-granules 5 autophagy tethering factor)
- Dusp12 (dual specificity phosphatase 12)
- Gcsh (glycine cleavage system protein H (aminomethyl carrier))
- Ube2b (ubiquitin-conjugating enzyme E2B)
- Kras (Kras proto-oncogene, GTPase)
- Bloc1s5 (biogenesis of lysosomal organelles complex-1, subunit 5, muted)
- Ctu2 (cytosolic thiouridylase subunit 2)
- Popdc1 (popeye domain cAMP effector 1)
- Ikzf1 (IKAROS family zinc finger 1)
- Ash1l (ASH1 like histone lysine methyltransferase)
- Ric8b (RIC8 guanine nucleotide exchange factor B)
- Rft1 (RFT1 homolog)
- Kit (Kit proto-oncogene receptor tyrosine kinase)
- Cdc42ep5 (CDC42 effector protein 5)
- Acta2 (actin alpha 2, smooth muscle, aorta)
- Abhd10 (abhydrolase domain containing 10)
- Herc4 (hect domain and RLD 4)
- Eps8l2 (EPS8-like 2)
- Cimap1d (CIMAP1 family member D)
- Emc4 (ER membrane protein complex subunit 4)
- Klk4 (kallikrein related-peptidase 4 (prostase, enamel matrix, prostate))
- Hnrnpd (heterogeneous nuclear ribonucleoprotein D)
- Bod1 (biorientation of chromosomes in cell division 1)
- Lpin3 (lipin 3)
- Blnk (B cell linker)
- Mki67 (antigen identified by monoclonal antibody Ki 67)
- Ltbp4 (latent transforming growth factor beta binding protein 4)
- Clcnkb (chloride channel, voltage-sensitive Kb)
- Cib2 (calcium and integrin binding family member 2)
- Galnt1 (polypeptide N-acetylgalactosaminyltransferase 1)
- Mmgt2 (membrane magnesium transporter 2)
- Fbxw2 (F-box and WD-40 domain protein 2)
- Kiss1r (KISS1 receptor)
- Btg1 (BTG anti-proliferation factor 1)
- Bcar3 (breast cancer anti-estrogen resistance 3)
- Eddm3b (epididymal protein 3B)
- Lsm14a (LSM14A mRNA processing body assembly factor)
- Opn3 (opsin 3)
- Ablim3 (actin binding LIM protein family, member 3)
- Stra6l (STRA6-like)
- Aars2 (alanyl-tRNA synthetase 2, mitochondrial)
- Alg1 (ALG1 chitobiosyldiphosphodolichol beta-mannosyltransferase)
- Gprc5c (G protein-coupled receptor, family C, group 5, member C)
- Gadd45a (growth arrest and DNA-damage-inducible 45 alpha)
- Tor1b (torsin family 1, member B)
- Stat1 (signal transducer and activator of transcription 1)
- Apof (apolipoprotein F)
- Abcb4 (ATP-binding cassette, sub-family B member 4)
- Herc6 (hect domain and RLD 6)
- Pard3 (par-3 family cell polarity regulator)
- Kcnk13 (potassium channel, subfamily K, member 13)
- Cldn9 (claudin 9)
- Cpa3 (carboxypeptidase A3, mast cell)
- Fam229b (family with sequence similarity 229, member B)
- Nos3 (nitric oxide synthase 3, endothelial cell)
- Clstn1 (calsyntenin 1)
- Il4 (interleukin 4)
- Cxcl13 (C-X-C motif chemokine ligand 13)
- Tbk1 (TANK-binding kinase 1)
- Nexmif (neurite extension and migration factor)
- Ntrk1 (neurotrophic tyrosine kinase, receptor, type 1)

Exact source: MP:0002422
